Relations of Homo sapiens LDB2 in curated interaction databases, through Pathway Commons

LDB2 interacts with BRCA1 (DIP) [PMID 11751867]; C14orf119 (IntAct/BioGRID) [PMID 32296183]; CETN3 (IntAct/BioGRID) [PMID 32296183]; CTBP1 (DIP) [PMID 11751867]; DGCR6L (IntAct/BioGRID) [PMID 32296183]; EGLN3 (IntAct/BioGRID) [PMID 32296183]; EPM2AIP1 (IntAct/BioGRID) [PMID 32296183]; EXOC3L1 (IntAct/BioGRID) [PMID 32296183]; FOXA1 (IntAct/BioGRID) [PMID 25609649]; GGACT (IntAct/BioGRID) [PMID 32296183]; GRIK1 (IntAct) [PMID 35914814]; HDAC7 (IntAct/BioGRID) [PMID 32296183]; ISL1 (IntAct/BioGRID) [PMID 20211142]; LHX4 (IntAct/DIP/BioGRID) [PMID 18330356]; LHX8 (IntAct/BioGRID) [PMID 32296183]; LHX9 (HPRD) [PMID 9880598]; LMO1 (IntAct/BioGRID) [PMID 32296183]; LMO2 (IntAct/BioGRID) [PMID 32296183]; LMO3 (IntAct/DIP/BioGRID) [PMID 18330356, 20211142, 32296183]; LMO4 (IntAct/DIP/BioGRID/HPRD) [PMID 11751867, 15231748, 18330356, 20211142, 32296183]; LNX1 (IntAct/BioGRID) [PMID 32296183]; MYDGF (IntAct) [PMID 32296183]; NTAQ1 (IntAct/BioGRID) [PMID 32296183]; PSMB1 (IntAct/BioGRID) [PMID 32296183]; RASIP1 (IntAct/DIP/BioGRID) [PMID 18330356].
LDB2 interacts with RILP (IntAct/DIP/BioGRID) [PMID 18330356]; RLIM (IntAct/HPRD) [PMID 10431247, 11882901]; SDCBP (IntAct/BioGRID) [PMID 32296183]; SMARCD1 (IntAct/BioGRID) [PMID 32296183]; SSBP2 (IntAct/DIP/BioGRID) [PMID 18330356]; SSBP3 (IntAct/DIP/BioGRID) [PMID 18330356, 20211142]; SSBP4 (IntAct/BioGRID) [PMID 20211142]; TSNAX (IntAct/DIP/BioGRID) [PMID 18330356, 32296183]; TTC19 (IntAct/BioGRID) [PMID 32296183].